colony appearance: normal (part 3 of 4)
Candida albicans SC5314, Candida Genome Database phenotype annotations

The appearance of colonies of cells growing on a solid substrate.

Child terms with annotated genes: colony appearance: normal (sodium) (1)

Genes whose perturbation gives this phenotype, continued:
- CAALFM_CR09070CA (uncharacterized protein): null, homozygous diploid, systematic mutation set, solid Spider medium, Morphology (M) score represents relative sizes of central and peripheral regions of colony PMID:20543849
- POX18: null, homozygous diploid, systematic mutation set, solid Spider medium, Morphology (M) score represents relative sizes of central and peripheral regions of colony PMID:20543849
- CAALFM_C400850CA: null, homozygous diploid, systematic mutation set, solid Spider medium, Morphology (M) score represents relative sizes of central and peripheral regions of colony PMID:20543849
- CAALFM_C403600CA: null, homozygous diploid, systematic mutation set, solid Spider medium, Morphology (M) score represents relative sizes of central and peripheral regions of colony PMID:20543849
- GLN3 (nitrogen-responsive transcriptional regulator): null, homozygous diploid, systematic mutation set, solid Spider medium, Morphology (M) score represents relative sizes of central and peripheral regions of colony PMID:20543849
- CAALFM_C700240WA: null, homozygous diploid, systematic mutation set, solid Spider medium, Morphology (M) score represents relative sizes of central and peripheral regions of colony PMID:20543849
- CAALFM_C202490CA: null, homozygous diploid, systematic mutation set, solid Spider medium, Morphology (M) score represents relative sizes of central and peripheral regions of colony PMID:20543849
- CHK1: null, homozygous diploid, systematic mutation set, solid Spider medium, Morphology (M) score represents relative sizes of central and peripheral regions of colony PMID:20543849
- CAALFM_C209050CA: null, homozygous diploid, systematic mutation set, solid Spider medium, Morphology (M) score represents relative sizes of central and peripheral regions of colony PMID:20543849
- CAALFM_C702110WA: null, homozygous diploid, systematic mutation set, solid Spider medium, Morphology (M) score represents relative sizes of central and peripheral regions of colony PMID:20543849
- CAALFM_C206140CA (uncharacterized protein): null, homozygous diploid, systematic mutation set, solid Spider medium, Morphology (M) score represents relative sizes of central and peripheral regions of colony PMID:20543849
- IFF8: null, homozygous diploid, systematic mutation set, solid Spider medium, Morphology (M) score represents relative sizes of central and peripheral regions of colony PMID:20543849
- CAALFM_C701170CA: null, homozygous diploid, systematic mutation set, solid Spider medium, Morphology (M) score represents relative sizes of central and peripheral regions of colony PMID:20543849
- LIP1: null, homozygous diploid, systematic mutation set, solid Spider medium, Morphology (M) score represents relative sizes of central and peripheral regions of colony PMID:20543849
- GDT1 (putative ribosome biosynthesis protein): null, homozygous diploid, systematic mutation set, solid Spider medium, Morphology (M) score represents relative sizes of central and peripheral regions of colony PMID:20543849
- ZSF1: null, homozygous diploid, systematic mutation set, solid Spider medium, Morphology (M) score represents relative sizes of central and peripheral regions of colony PMID:20543849
- ASG1: null, homozygous diploid, systematic mutation set, solid Spider medium, Morphology (M) score represents relative sizes of central and peripheral regions of colony PMID:20543849
- CAALFM_C203760CA: null, homozygous diploid, systematic mutation set, solid Spider medium, Morphology (M) score represents relative sizes of central and peripheral regions of colony PMID:20543849
- OPT7: null, homozygous diploid, systematic mutation set, solid Spider medium, Morphology (M) score represents relative sizes of central and peripheral regions of colony PMID:20543849
- CAALFM_C503650CA: null, homozygous diploid, systematic mutation set, solid Spider medium, Morphology (M) score represents relative sizes of central and peripheral regions of colony PMID:20543849
- SAP1: null, homozygous diploid, systematic mutation set, solid Spider medium, Morphology (M) score represents relative sizes of central and peripheral regions of colony PMID:20543849
- PGA49: null, homozygous diploid, systematic mutation set, solid Spider medium, Morphology (M) score represents relative sizes of central and peripheral regions of colony PMID:20543849
- CAALFM_C302770CA (uncharacterized protein): null, homozygous diploid, systematic mutation set, solid Spider medium, Morphology (M) score represents relative sizes of central and peripheral regions of colony PMID:20543849
- CAALFM_C403050CA: null, homozygous diploid, systematic mutation set, solid Spider medium, Morphology (M) score represents relative sizes of central and peripheral regions of colony PMID:20543849
- PCL2 (cyclin): null, homozygous diploid, systematic mutation set, solid Spider medium, Morphology (M) score represents relative sizes of central and peripheral regions of colony PMID:20543849
- CAALFM_C204730WA (uncharacterized protein): null, homozygous diploid, systematic mutation set, solid Spider medium, Morphology (M) score represents relative sizes of central and peripheral regions of colony PMID:20543849
- NPR1: null, homozygous diploid, systematic mutation set, solid Spider medium, Morphology (M) score represents relative sizes of central and peripheral regions of colony PMID:20543849
- RAS1: null, homozygous diploid, systematic mutation set, solid Spider medium, Morphology (M) score represents relative sizes of central and peripheral regions of colony PMID:20543849
- CAALFM_C105990CA: null, homozygous diploid, systematic mutation set, solid Spider medium, Morphology (M) score represents relative sizes of central and peripheral regions of colony PMID:20543849
- KIP3: null, homozygous diploid, systematic mutation set, solid Spider medium, Morphology (M) score represents relative sizes of central and peripheral regions of colony PMID:20543849
- CAALFM_C305680WA: null, homozygous diploid, systematic mutation set, solid Spider medium, Morphology (M) score represents relative sizes of central and peripheral regions of colony PMID:20543849
- PGA55: null, homozygous diploid, systematic mutation set, solid Spider medium, Morphology (M) score represents relative sizes of central and peripheral regions of colony PMID:20543849
- CAALFM_C400530CA: null, homozygous diploid, systematic mutation set, solid Spider medium, Morphology (M) score represents relative sizes of central and peripheral regions of colony PMID:20543849
- CAALFM_C400260WA: null, homozygous diploid, systematic mutation set, solid Spider medium, Morphology (M) score represents relative sizes of central and peripheral regions of colony PMID:20543849
- CAALFM_C103470CA: null, homozygous diploid, systematic mutation set, solid Spider medium, Morphology (M) score represents relative sizes of central and peripheral regions of colony PMID:20543849
- SNQ2: null, homozygous diploid, systematic mutation set, solid Spider medium, Morphology (M) score represents relative sizes of central and peripheral regions of colony PMID:20543849
- CAALFM_C104860WA: null, homozygous diploid, systematic mutation set, solid Spider medium, Morphology (M) score represents relative sizes of central and peripheral regions of colony PMID:20543849
- CDA2: null, homozygous diploid, systematic mutation set, solid Spider medium, Morphology (M) score represents relative sizes of central and peripheral regions of colony PMID:20543849
- CAALFM_C703860WA: null, homozygous diploid, systematic mutation set, solid Spider medium, Morphology (M) score represents relative sizes of central and peripheral regions of colony PMID:20543849
- CAALFM_CR02460WA: null, homozygous diploid, systematic mutation set, solid Spider medium, Morphology (M) score represents relative sizes of central and peripheral regions of colony PMID:20543849
- MMS21: null, homozygous diploid, systematic mutation set, solid Spider medium, Morphology (M) score represents relative sizes of central and peripheral regions of colony PMID:20543849
- REV1: null, homozygous diploid, systematic mutation set, solid Spider medium, Morphology (M) score represents relative sizes of central and peripheral regions of colony PMID:20543849
- RBE1: null, homozygous diploid, systematic mutation set, solid Spider medium, Morphology (M) score represents relative sizes of central and peripheral regions of colony PMID:20543849
- CAALFM_C114060WA: null, homozygous diploid, systematic mutation set, solid Spider medium, Morphology (M) score represents relative sizes of central and peripheral regions of colony PMID:20543849
- EAP1: null, homozygous diploid, systematic mutation set, solid Spider medium, Morphology (M) score represents relative sizes of central and peripheral regions of colony PMID:20543849
- MNN47: null, homozygous diploid, systematic mutation set, solid Spider medium, Morphology (M) score represents relative sizes of central and peripheral regions of colony PMID:20543849
- CAALFM_C702130WA: null, homozygous diploid, systematic mutation set, solid Spider medium, Morphology (M) score represents relative sizes of central and peripheral regions of colony PMID:20543849
- CAALFM_C209870WA: null, homozygous diploid, systematic mutation set, solid Spider medium, Morphology (M) score represents relative sizes of central and peripheral regions of colony PMID:20543849
- CAALFM_C105890WA (uncharacterized protein): null, homozygous diploid, systematic mutation set, solid Spider medium, Morphology (M) score represents relative sizes of central and peripheral regions of colony PMID:20543849
- ZCF32: null, homozygous diploid, systematic mutation set, solid Spider medium, Morphology (M) score represents relative sizes of central and peripheral regions of colony PMID:20543849
- ECM7: null, homozygous diploid, systematic mutation set, solid Spider medium, Morphology (M) score represents relative sizes of central and peripheral regions of colony PMID:20543849
- SRD1: null, homozygous diploid, systematic mutation set, solid Spider medium, Morphology (M) score represents relative sizes of central and peripheral regions of colony PMID:20543849
- CAALFM_C112070CA: null, homozygous diploid, systematic mutation set, solid Spider medium, Morphology (M) score represents relative sizes of central and peripheral regions of colony PMID:20543849
- CAALFM_C305900WA: null, homozygous diploid, systematic mutation set, solid Spider medium, Morphology (M) score represents relative sizes of central and peripheral regions of colony PMID:20543849
- PRN2 (Prn2p): null, homozygous diploid, systematic mutation set, solid Spider medium, Morphology (M) score represents relative sizes of central and peripheral regions of colony PMID:20543849
- CAALFM_C601810WA: null, homozygous diploid, systematic mutation set, solid Spider medium, Morphology (M) score represents relative sizes of central and peripheral regions of colony PMID:20543849
- TTR1: null, homozygous diploid, classical genetics, Spider or GlcNAc agar PMID:18273798
- CAALFM_C201910WA: null, homozygous diploid, systematic mutation set, solid Spider medium, Morphology (M) score represents relative sizes of central and peripheral regions of colony PMID:20543849
- PGA13: null, homozygous diploid, systematic mutation set, solid Spider medium, Morphology (M) score represents relative sizes of central and peripheral regions of colony PMID:20543849
- HGT6 (hexose transporter): null, homozygous diploid, systematic mutation set, solid Spider medium, Morphology (M) score represents relative sizes of central and peripheral regions of colony PMID:20543849
- IRF1: null, homozygous diploid, systematic mutation set, solid Spider medium, Morphology (M) score represents relative sizes of central and peripheral regions of colony PMID:20543849
- CAALFM_C200640WA: null, homozygous diploid, systematic mutation set, solid Spider medium, Morphology (M) score represents relative sizes of central and peripheral regions of colony PMID:20543849
- KEX1: null, homozygous diploid, systematic mutation set, solid Spider medium, Morphology (M) score represents relative sizes of central and peripheral regions of colony PMID:20543849
- CAALFM_C405890WA: null, homozygous diploid, systematic mutation set, solid Spider medium, Morphology (M) score represents relative sizes of central and peripheral regions of colony PMID:20543849
- MNN22: null, homozygous diploid, systematic mutation set, solid Spider medium, Morphology (M) score represents relative sizes of central and peripheral regions of colony PMID:20543849
- RAX1: null, homozygous diploid, systematic mutation set, solid Spider medium, Morphology (M) score represents relative sizes of central and peripheral regions of colony PMID:20543849
- CAALFM_C505180WA (uncharacterized protein): null, homozygous diploid, systematic mutation set, solid Spider medium, Morphology (M) score represents relative sizes of central and peripheral regions of colony PMID:20543849
- FAV3: null, homozygous diploid, systematic mutation set, solid Spider medium, Morphology (M) score represents relative sizes of central and peripheral regions of colony PMID:20543849
- CAALFM_C207810WA: null, homozygous diploid, systematic mutation set, solid Spider medium, Morphology (M) score represents relative sizes of central and peripheral regions of colony PMID:20543849
- CAALFM_C106920CA: null, homozygous diploid, systematic mutation set, solid Spider medium, Morphology (M) score represents relative sizes of central and peripheral regions of colony PMID:20543849
- CAALFM_C504320CA: null, homozygous diploid, systematic mutation set, solid Spider medium, Morphology (M) score represents relative sizes of central and peripheral regions of colony PMID:20543849
- CAALFM_CR08920WA: null, homozygous diploid, systematic mutation set, solid Spider medium, Morphology (M) score represents relative sizes of central and peripheral regions of colony PMID:20543849
- CAALFM_C503510CA (uncharacterized protein): null, homozygous diploid, systematic mutation set, solid Spider medium, Morphology (M) score represents relative sizes of central and peripheral regions of colony PMID:20543849
- SAP8: null, homozygous diploid, systematic mutation set, solid Spider medium, Morphology (M) score represents relative sizes of central and peripheral regions of colony PMID:20543849
- BTA1: null, homozygous diploid, systematic mutation set, solid Spider medium, Morphology (M) score represents relative sizes of central and peripheral regions of colony PMID:20543849
- RAX2: null, homozygous diploid, systematic mutation set, solid Spider medium, Morphology (M) score represents relative sizes of central and peripheral regions of colony PMID:20543849
- CDC10: null, homozygous diploid, systematic mutation set, solid Spider medium, Morphology (M) score represents relative sizes of central and peripheral regions of colony PMID:20543849
- LIP4: null, homozygous diploid, systematic mutation set, solid Spider medium, Morphology (M) score represents relative sizes of central and peripheral regions of colony PMID:20543849
- CAALFM_CR06260WA: null, homozygous diploid, systematic mutation set, solid Spider medium, Morphology (M) score represents relative sizes of central and peripheral regions of colony PMID:20543849
- LIP7: null, homozygous diploid, systematic mutation set, solid Spider medium, Morphology (M) score represents relative sizes of central and peripheral regions of colony PMID:20543849
- SKN2: null, homozygous diploid, systematic mutation set, solid Spider medium, Morphology (M) score represents relative sizes of central and peripheral regions of colony PMID:20543849
- CAALFM_C404180CA: null, homozygous diploid, systematic mutation set, solid Spider medium, Morphology (M) score represents relative sizes of central and peripheral regions of colony PMID:20543849
- CAALFM_C202520WA: null, homozygous diploid, systematic mutation set, solid Spider medium, Morphology (M) score represents relative sizes of central and peripheral regions of colony PMID:20543849
- SOX1: null, homozygous diploid, systematic mutation set, solid Spider medium, Morphology (M) score represents relative sizes of central and peripheral regions of colony PMID:20543849
- CAALFM_C304790WA: null, homozygous diploid, systematic mutation set, solid Spider medium, Morphology (M) score represents relative sizes of central and peripheral regions of colony PMID:20543849
- CAALFM_C303440CA: null, homozygous diploid, systematic mutation set, solid Spider medium, Morphology (M) score represents relative sizes of central and peripheral regions of colony PMID:20543849
- CAALFM_C701710WA: null, homozygous diploid, systematic mutation set, solid Spider medium, Morphology (M) score represents relative sizes of central and peripheral regions of colony PMID:20543849
- MAL2: null, homozygous diploid, systematic mutation set, solid Spider medium, Morphology (M) score represents relative sizes of central and peripheral regions of colony PMID:20543849
- ZCF2: null, homozygous diploid, systematic mutation set, solid Spider medium, Morphology (M) score represents relative sizes of central and peripheral regions of colony PMID:20543849
- CAALFM_C109430WA: null, homozygous diploid, systematic mutation set, solid Spider medium, Morphology (M) score represents relative sizes of central and peripheral regions of colony PMID:20543849
- CAALFM_C107480CA: null, homozygous diploid, systematic mutation set, solid Spider medium, Morphology (M) score represents relative sizes of central and peripheral regions of colony PMID:20543849
- CAALFM_C102100WA: null, homozygous diploid, systematic mutation set, solid Spider medium, Morphology (M) score represents relative sizes of central and peripheral regions of colony PMID:20543849
- OPT4: null, homozygous diploid, systematic mutation set, solid Spider medium, Morphology (M) score represents relative sizes of central and peripheral regions of colony PMID:20543849
- RBT5: null, homozygous diploid, systematic mutation set, solid Spider medium, Morphology (M) score represents relative sizes of central and peripheral regions of colony PMID:20543849
- CAALFM_C302870CA: null, homozygous diploid, systematic mutation set, solid Spider medium, Morphology (M) score represents relative sizes of central and peripheral regions of colony PMID:20543849
- CAALFM_C205840WA: null, homozygous diploid, systematic mutation set, solid Spider medium, Morphology (M) score represents relative sizes of central and peripheral regions of colony PMID:20543849
- CAALFM_C111430WA: null, homozygous diploid, systematic mutation set, solid Spider medium, Morphology (M) score represents relative sizes of central and peripheral regions of colony PMID:20543849
- GBU1: null, homozygous diploid, systematic mutation set, solid Spider medium, Morphology (M) score represents relative sizes of central and peripheral regions of colony PMID:20543849
- HEX1: null, homozygous diploid, systematic mutation set, solid Spider medium, Morphology (M) score represents relative sizes of central and peripheral regions of colony PMID:20543849
- CAALFM_CR08430WA (uncharacterized protein): null, homozygous diploid, systematic mutation set, solid Spider medium, Morphology (M) score represents relative sizes of central and peripheral regions of colony PMID:20543849
- CHS7: null, homozygous diploid, systematic mutation set, solid Spider medium, Morphology (M) score represents relative sizes of central and peripheral regions of colony PMID:20543849
- YHB1: null, homozygous diploid, systematic mutation set, solid Spider medium, Morphology (M) score represents relative sizes of central and peripheral regions of colony PMID:20543849
- ECE1: null, homozygous diploid, systematic mutation set, solid Spider medium, Morphology (M) score represents relative sizes of central and peripheral regions of colony PMID:20543849
- CAALFM_CR06500CA: null, homozygous diploid, systematic mutation set, solid Spider medium, Morphology (M) score represents relative sizes of central and peripheral regions of colony PMID:20543849
- CAALFM_CR03640CA (uncharacterized protein): null, homozygous diploid, systematic mutation set, solid Spider medium, Morphology (M) score represents relative sizes of central and peripheral regions of colony PMID:20543849
- CFL2 (Cfl2p): null, homozygous diploid, systematic mutation set, solid Spider medium, Morphology (M) score represents relative sizes of central and peripheral regions of colony PMID:20543849
- SEP7: null, homozygous diploid, systematic mutation set, solid Spider medium, Morphology (M) score represents relative sizes of central and peripheral regions of colony PMID:20543849
- ACF2: null, homozygous diploid, systematic mutation set, solid Spider medium, Morphology (M) score represents relative sizes of central and peripheral regions of colony PMID:20543849
- CAALFM_C301940CA: null, homozygous diploid, systematic mutation set, solid Spider medium, Morphology (M) score represents relative sizes of central and peripheral regions of colony PMID:20543849
- CAALFM_C402720CA: null, homozygous diploid, systematic mutation set, solid Spider medium, Morphology (M) score represents relative sizes of central and peripheral regions of colony PMID:20543849
- CAALFM_C604050WA: null, homozygous diploid, systematic mutation set, solid Spider medium, Morphology (M) score represents relative sizes of central and peripheral regions of colony PMID:20543849
- CAALFM_C113770CA: null, homozygous diploid, systematic mutation set, solid Spider medium, Morphology (M) score represents relative sizes of central and peripheral regions of colony PMID:20543849
- RGD1: null, homozygous diploid, systematic mutation set, solid Spider medium, Morphology (M) score represents relative sizes of central and peripheral regions of colony PMID:20543849
- ATS1: null, homozygous diploid, systematic mutation set, solid Spider medium, Morphology (M) score represents relative sizes of central and peripheral regions of colony PMID:20543849
- MBP1: null, homozygous diploid, systematic mutation set, solid Spider medium, Morphology (M) score represents relative sizes of central and peripheral regions of colony PMID:20543849
- CAALFM_C110560CA: null, homozygous diploid, systematic mutation set, solid Spider medium, Morphology (M) score represents relative sizes of central and peripheral regions of colony PMID:20543849
- CAALFM_C207250CA (uncharacterized protein): null, homozygous diploid, systematic mutation set, solid Spider medium, Morphology (M) score represents relative sizes of central and peripheral regions of colony PMID:20543849
- SAP98: null, homozygous diploid, systematic mutation set, solid Spider medium, Morphology (M) score represents relative sizes of central and peripheral regions of colony PMID:20543849
- CHS4: null, homozygous diploid, systematic mutation set, solid Spider medium, Morphology (M) score represents relative sizes of central and peripheral regions of colony PMID:20543849
- CAALFM_CR09700WA: null, homozygous diploid, systematic mutation set, solid Spider medium, Morphology (M) score represents relative sizes of central and peripheral regions of colony PMID:20543849
- IHD1: null, homozygous diploid, systematic mutation set, solid Spider medium, Morphology (M) score represents relative sizes of central and peripheral regions of colony PMID:20543849
- PGA60: null, homozygous diploid, systematic mutation set, solid Spider medium, Morphology (M) score represents relative sizes of central and peripheral regions of colony PMID:20543849
- HYR4: null, homozygous diploid, systematic mutation set, solid Spider medium, Morphology (M) score represents relative sizes of central and peripheral regions of colony PMID:20543849
- CAALFM_CR02430CA: null, homozygous diploid, systematic mutation set, solid Spider medium, Morphology (M) score represents relative sizes of central and peripheral regions of colony PMID:20543849
- SET6 (Set6p): null, homozygous diploid, systematic mutation set, solid Spider medium, Morphology (M) score represents relative sizes of central and peripheral regions of colony PMID:20543849
- CUP2: null, homozygous diploid, systematic mutation set, solid Spider medium, Morphology (M) score represents relative sizes of central and peripheral regions of colony PMID:20543849
